Organism: Homo sapiens
Source: Probes & Drugs

Targets (12):
- BLA(TEM-2): biochemical pActivity 5.05
- BLAIMP-1: biochemical pActivity 5.03
- GLF: biochemical pActivity 5.86
- HTT (huntingtin): biochemical pActivity 4.85
- KMT2A (lysine methyltransferase 2A): biochemical pActivity 5.1
- LMNA (lamin A/C): biochemical pActivity 4.45
- MAPT (microtubule associated protein tau): biochemical pActivity 4.65
- MEN1 (menin 1): biochemical pActivity 5.1
- PTPN11 (protein tyrosine phosphatase non-receptor type 11): biochemical pActivity 5.55
- RECQL (RecQ like helicase): biochemical pActivity 4.5
- RGS12 (regulator of G protein signaling 12): biochemical pActivity 4.9
- USP2 (ubiquitin specific peptidase 2): biochemical pActivity 4.95

Compound: PD148409
